Compound: PD129231
Species: Homo sapiens
Database: Probes & Drugs

Targets (9):
- EGFR (epidermal growth factor receptor): biochemical pActivity 5.28
- ERBB2 (erb-b2 receptor tyrosine kinase 2): biochemical pActivity 5.3
- FGFR1 (fibroblast growth factor receptor 1): biochemical pActivity 5.0
- FGFR2 (fibroblast growth factor receptor 2): biochemical pActivity 5.0
- FGFR3 (fibroblast growth factor receptor 3): biochemical pActivity 5.0
- FGFR4 (fibroblast growth factor receptor 4): biochemical pActivity 5.0
- MAPK14 (mitogen-activated protein kinase 14): biochemical pActivity 7.92
- MAPK9 (mitogen-activated protein kinase 9): biochemical pActivity 5.08
- MET (MET proto-oncogene, receptor tyrosine kinase): biochemical pActivity 5.82
